mitochondrial intermembrane space chaperone complex
Gallus gallus, Gene Ontology annotations

mitochondrial protein-containing complex localised in the mitochondrial inner membrane space that chaperones proteins to the TIM22 complex for insertion into the mitochondrial inner membrane.

Identifier: GO:0042719
Synonyms: small TIM complex
Parent terms: is a mitochondrial protein-containing complex; part of mitochondrial intermembrane space
Aspect: cellular component
Evidence codes: IBA biological aspect of ancestor; IEA electronic annotation

Genes annotated directly (5):
- TIMM10 (translocase of inner mitochondrial membrane 10): part of, IEA
- TIMM10B (translocase of inner mitochondrial membrane 10B): part of, IBA; IEA
- TIMM13 (translocase of inner mitochondrial membrane 13): part of, IEA
- TIMM8A (translocase of inner mitochondrial membrane 8A): part of, IEA
- TIMM9 (translocase of inner mitochondrial membrane 9): part of, IBA; IEA
